# decreased heterochromatin assembly at protein coding gene

Organism: Schizosaccharomyces pombe
Source: PomBase single-locus phenotype annotations

A cellular process phenotype observed in the vegetative growth phase of the life cycle in which heterochromatin assembly occurs to a lower extent than normal in regions containing protein-coding genes. Heterochromatin assembly is the assembly of chromatin into a compact and highly condensed form that is often, but not always, transcriptionally silent.

Genes whose perturbation gives this phenotype (5):
- clr4 (histone lysine H3-K9 methyltransferase (Suv39) Clr4): clr4delta (deletion, Chromatin immunoprecipitation experiment) PMID:24095277
- cpn1 (caprin): cpn1-R6A (amino_acid_mutation, Not assayed or wild type, Chromatin immunoprecipitation experiment) PMID:40063661; cpn1delta (deletion, Chromatin immunoprecipitation experiment) PMID:40063661
- dcr1 (dicer): dcr1delta (deletion, Chromatin immunoprecipitation experiment) PMID:40063661
- mkt1 (post-transcriptional RNA stability regulator Mkt1): mkt1delta (deletion, Chromatin immunoprecipitation experiment) PMID:31822915; mkt1delta (deletion, Chromatin immunoprecipitation experiment) PMID:40063661
- tri1 (CAF1 family ribonuclease): tri1delta (deletion, Chromatin immunoprecipitation experiment) PMID:24095277

Identifier: FYPO:0003101
Synonyms: decreased heterochromatin assembly at protein coding gene during vegetative growth; decreased heterochromatin assembly at protein-coding gene; decreased heterochromatin formation at protein coding gene; reduced heterochromatin assembly at protein coding gene
Parent terms: is a abnormal heterochromatin organization during vegetative growth; is a abnormal chromatin remodeling
